Organism: Rattus norvegicus
Source: Gene Ontology annotations
Aspect: biological process
Evidence codes: IEA electronic annotation; ISO sequence orthology; ISS sequence or structural similarity

Genes annotated directly (8):
- Il4i1 (interleukin 4 induced 1): involved in, ISO
- Dusp10 (dual specificity phosphatase 10): acts upstream of or within, ISO
- Irf7 (interferon regulatory factor 7): involved in, ISO
- Ripk3 (receptor-interacting serine-threonine kinase 3): involved in, ISS; ISO
- Adcy7 (adenylate cyclase 7): involved in, IEA; ISO
- Cd160 (CD160 molecule): involved in, IEA
- Tnfsf4 (TNF superfamily member 4): involved in, IEA; ISO
- Ahr (aryl hydrocarbon receptor): involved in, ISS; ISO

Further genes annotated to more specific terms (231):
4930438A08Rikl Ada Ager Akirin2 Alox15 Anxa1 Aplf Arg1 Arid5a Ascl2 Atad5 Azgp1 B2m Bcl6 Brd2 Brd4 Btk Btla C10h17orf99 C3 C4bpa C4bpb Card9 Ccl19 Ccr2
Cd1d1 Cd226 Cd24 Cd274 Cd28 Cd4 Cd40 Cd46 Cd46l1 Cd55 Cd69 Cd7 Cd80 Cd81 Ceacam1 Clcf1 Clec4a Clec4g Clec7a Cr1l Cr2 Cyrib Dennd1b Dpp4 Dusp22
Eif2ak4 Ep300 Ephb2 Exosc3 Exosc6 Fadd Fbxo38 Fcer1a Fcer1g Fcer2 Fcgr1a Fcgr2a Fcgr2b Foxj1 Foxp3 Fut7 Fzd5 Gata3 Gimap5 H2-m10.6l H60al Havcr2 Hfe Hlx Hmces
Hmgb1 Hpx Hspa1a Hspa1b Hspa8 Hspd1 Ifnb1 Ifng Igg-2a Igh-6 Il12a Il12b Il12rb1 Il18 Il18r1 Il1b Il1r1 Il1rl1 Il2 Il20rb Il23a Il23r Il27 Il27ra Il33
Il4 Il4r Il6 Il6st Il7r Jak3 Klhl22 Klrc1 Klrd1 Kmt5b Kmt5c Lag3 Lao1 Lgals1 Lgals5 Lilrb4 LOC120093164 LOC134481532 Loxl3 Lta Mad2l2 Malt1 Map3k7 Mapk3 Mef2c
Mir181b1 Mir181b2 Mir301a Mir326 Mlh1 Mr1 Msh2 Muc4 Nckap1l Ndfip1 Nectin2 Nfkbid Nfkbiz Nlrp10 Nlrp3 Nmu Nmur1 Nod2 Nsd2 Opa1 Otud5 P2rx7 Pagr1 Parp3 Paxip1
Pdcd1 Pf4 Pkn1 Pla2g4a Pms2 Ppp3cb Prkaa1 Prkcq Prkcz Ptpn6 Ptprc Pvr Pycard Raet1l Raet1ll1 Rc3h1 Rc3h2 Rif1 Ripk2 Rsad2 RT1-A RT1-A1 RT1-A2 RT1-CE16 RT1-CE5
RT1-Da RT1-Db1 RT1-DMa RT1-M1-5 RT1-M2 RT1-M3-1 RT1-M6-2 Samsn1 Sash3 Sectm1a Sectm1b Shld1 Shld2 Shld3 Sirt1 Skap1 Slamf1 Slc11a1 Slc15a4 Slc22a13 Smad7 Socs5 Spn Stat5a Stat6
Stx7 Supt6h Susd4 Tap2 Tbx21 Tfrc Tgfb1 Tnf Tnfaip3 Tnfrsf13c Tnfrsf14 Tnfrsf1b Tnfsf13 Tnfsf13b Tnfsf18 Tp53bp1 Traf2 Traf6 Trem2 Trpm4 Ufl1 Usp5 Vsir Was Xcl1
Ywhag Zbtb1 Zbtb7b Zc3h12a Zp3 Zp3r

GO term: regulation of adaptive immune response
Any process that modulates the frequency, rate, or extent of an adaptive immune response.
Identifier: GO:0002819
Parent terms: is a regulation of immune response
Regulates: regulates adaptive immune response
Child terms with annotated genes: negative regulation of adaptive immune response (75); positive regulation of adaptive immune response (148); regulation of adaptive immune response based on somatic recombination of immune receptors built from immunoglobulin superfamily domains (227); regulation of adaptive immune memory response (3)
